Structure: ABprppa
Species: Caenorhabditis elegans
Database: WormBase anatomy annotations
Description: embryonic cell
Identifier: WBbt:0006097
Parent terms: is a embryonic cell

Genes expressed here (6):
- elt-6 (Transcription factor elt-6): WBPaper00004833
- egl-18 (Putative transcription factor egl-18): WBPaper00004833
- nhr-2 (Nuclear hormone receptor family member nhr-2): WBPaper00040986 | uncertain, WBPaper00002779
- hcp-3 (Histone H3-like centromeric protein hcp-3): uncertain, WBPaper00005281
- ceh-13 (Homeobox protein ceh-13): WBPaper00002941; WBPaper00003508
- ten-1 (EGF-like domain-containing protein;Teneurin-1;Tox-GHH domain-containing protein): WBPaper00025239

Genes expressed here: WBPaper00040986 (17):
- aptf-4 (Transcription factor aptf-4)
- B0310.2 (C2H2-type domain-containing protein;Putative zinc finger protein B0310.2)
- die-1 (C2H2-type domain-containing protein)
- egl-27 (Egg-laying defective protein 27;GATA-type domain-containing protein)
- F16B12.6 (DUF7747 domain-containing protein)
- F38C2.7 (C3H1-type domain-containing protein)
- his-72 (Histone H3.3 type 2)
- hlh-26 (Helix-loop-helix protein 26)
- hmg-11 (HMG)
- hnd-1 (Hand transcription factor 1)
- hsp-3 (Heat shock 70 kDa protein C)
- lsy-27 (Zinc finger protein lsy-27)
- pes-1 (Forkhead box protein pes-1)
- ref-1 (Regulator of fusion ref-1)
- sdz-28 (BTB domain-containing protein)
- skr-8 (Skp1-related protein)
- tbx-11 (Putative T-box protein 11)
